Organism: Rattus norvegicus
Source: Gene Ontology annotations
Aspect: biological process
Evidence codes: ISO sequence orthology

Genes annotated directly: acts upstream of or within, ISO (4):
- Ctnnb1 (catenin beta 1)
- Hoxa5 (homeo box A5)
- Shh (sonic hedgehog signaling molecule)
- Tgfbr2 (transforming growth factor, beta receptor 2)

Further genes annotated to more specific terms (8):
Bmp4, Lrp6, Map2k1, Map2k2, Mapk1, Mapk3, Rspo2, Wnt7b

GO term: trachea morphogenesis
The process in which a trachea is generated and organized. The trachea is the portion of the airway that attaches to the bronchi as it branches.
Identifier: GO:0060439
Parent terms: is a animal organ morphogenesis; part of trachea development
Child terms with annotated genes: trachea formation (7); trachea cartilage morphogenesis (4)
